ZNF569 (zinc finger protein 569)
Homo sapiens, ChEA3, Enrichr query co-occurrence library

Content: the 300 genes that most often appear with the factor in gene lists submitted for enrichment analysis

Co-occurring genes (299):
EGR1, ZNF570, ZNF566, ZNF420, ZNF260, NCOA3, ZNF571, ZNF585A, ZFP30, ZNF568, ZNF529, ZNF91, ZFP82, ZNF829, LRIG1, ZNF567, BHLHE40, ZNF583, ZNF527, ZNF606, HOOK2, ZNF43, ZNF302, ZNF461, COLEC11,
SERPINB8, POLR2D, PDPK1, ZNF605, PXDN, ZNF585B, ZNF607, ZNF790, AURKB, ZNF253, POLR1B, ZNF227, LCOR, PIGU, ZNF850, ZNF84, ZNF268, CCN2, CADPS2, ZNF441, ZNF614, CDK6, FN1, CELSR1, ABCB1,
ABCA1, CHD6, ATRX, ZNF226, ZNF382, FEM1C, ZNF615, ZNF573, ZNF875, NREP, ZFP37, HOOK1, DLEC1, GDF15, FZD9, ZNF793, CHEK2, ZFP14, PKN1, ZNF14, G2E3, ZNF518A, TXNIP, CEP57, ZNF331,
ZNF404, POLR1G, B3GALNT1, ID3, ZNF551, POPDC1, SLC39A10, RBAK, FGFR1, SGK1, ZNF772, VSIG2, LPAR1, PCDHB16, ARID5B, JUN, HYCC1, ZNF25, VIM, PIK3CA, CHD9, PHLDA1, HDAC9, ID2, IDI1,
SACS, ZNF780A, NEGR1, SMIM29, MAP4K5, ZNF493, ZNF680, SERTAD4, CCN1, INSIG1, ZNF711, ZNF667, ZNF616, CXCR4, SSPN, GNPDA1, FOS, F2R, ANXA1, ZNF92, ZNF470, PTP4A3, CDKN1A, DDR2, ATF3,
TINAGL1, AKAP12, ITGB8, FANCA, FADS1, ENC1, KLHL24, ZNF426, ZNF146, GADD45B, TRAF3, ADM, ZFP1, SOCS2, ZNF180, ZNF329, PRNP, THBS1, SKIL, ZSCAN18, VCAN, ZDBF2, MRTFA, CASP8AP2, ZNF292,
TMEM47, LGALSL, ZNF136, AKT3, PGAP1, TIA1, MYO5A, HSF2, DDIT4, SENP7, ZNF654, ZNF345, JUNB, HHAT, ID1, GUCY1A1, IGFBP3, BRWD1, DUSP5, ZNF776, ZNF256, CTDSP2, HLTF, HAUS6, DENND5B,
ASNS, PSD3, RORA, ATM, ZNF10, IRS1, ZBTB41, ZEB2, RND3, GBP2, CLK4, LMO7, CDH2, ZNF45, ZNF383, POLI, NR4A1, ITPR1, HMOX1, CCDC88A, STC2, ZNF480, CREBRF, INSL6, PHIP,
NAP1L3, ZEB1, ACTA2, ZNF528, ZNF287, EFNA2, SGK3, ADD3, ZNF354A, ZNF254, ZNF471, PRSS23, TAGLN, TMEM170B, KCNMA1, LPP, MATR3, ZNF93, MAP1B, SERPINE2, CENPE, ZFP62, ID4, NIPBL, SQLE,
ADAMTS1, ANKRD12, ARHGAP42, ZNF644, NFIB, BIRC3, ALKBH8, DUSP6, COCH, FAM169A, VGLL3, KIF11, ZNF559, MME, PPIP5K2, DEPDC7, SLC27A2, ECT2, CA2, MELTF, DPY19L4, MTHFD2, ZIK1, MIER3, ZNF286A,
KLF12, SERPINE1, DST, LHFPL6, IFI44, NUAK1, OSER1, HSP90AA1, ZHX1, ZNF229, TRIM2, SIRT1, ZSCAN12, CCDC14, TRIM36, TLE4, ZNF678, ZNF624, ZNF134, NCKAP5, HECA, ZMYM4, CDC7, LRP6, MTX3,
ZNF415, SMC4, NEXN, LCORL, MTF2, IGF2BP3, PALLD, SLC7A5, TSC22D3, CDC42EP3, HECTD2, ZNF432, ZNF107, ZBTB6, ANTXR2, GC, RAB30, DMXL2, DPYSL2, NPTX1, DOCK4, TENT4A, ZNF175, ZNF184
